Organism: Bos taurus
Source: Gene Ontology annotations
Aspect: biological process
Evidence codes: IEA electronic annotation

Genes annotated directly (1):
- COXFA4L2 (cytochrome c oxidase hypoxia associated subunit FA4L2): involved in, IEA

GO term: negative regulation of mitochondrial electron transport, NADH to ubiquinone
Any process that stops, prevents or reduces the frequency, rate or extent of mitochondrial electron transport, NADH to ubiquinone.
Identifier: GO:1902957
Synonyms: down regulation of mitochondrial electron transport, NADH to ubiquinone; down regulation of oxidative phosphorylation, NADH to ubiquinone; down-regulation of mitochondrial electron transport, NADH to ubiquinone; down-regulation of oxidative phosphorylation, NADH to ubiquinone; downregulation of mitochondrial electron transport, NADH to ubiquinone; downregulation of oxidative phosphorylation, NADH to ubiquinone
Parent terms: is a regulation of mitochondrial electron transport, NADH to ubiquinone; is a negative regulation of mitochondrial ATP synthesis coupled electron transport
Regulates: negatively regulates mitochondrial electron transport, NADH to ubiquinone
